# myosin filament assembly

Organism: Caenorhabditis elegans
Source: Gene Ontology annotations
Aspect: biological process
Evidence codes: IMP mutant phenotype

The aggregation, arrangement and bonding together of a filament composed of myosin molecules.

Genes annotated directly (2):
- rho-1 (Ras-like GTP-binding protein rhoA): involved in, IMP PMID:18801371
- unc-89 (Muscle M-line assembly protein unc-89): involved in, IMP PMID:18801371

Further genes annotated to more specific terms (7):
cul-3, mei-1, mel-26, unc-15, unc-54, unc-82, unc-96

Identifier: GO:0031034
Parent terms: is a myosin filament organization; is a protein-containing complex assembly
Child terms with annotated genes: striated muscle myosin thick filament assembly (9)
